# Human immunodeficiency virus II infection

Organism: Homo sapiens
Source: Enrichr library DisGeNET
Set type: genes associated with a disease
Resource: https://www.disgenet.org

Genes (17):
S100B HMOX1 CD28 FUT2 HLA-B KIR3DL1 PRRT2 ITIH4 BCL2L1 CD4 CFLAR GEM MAPK11 MAPK8 TRBV20OR9-2 BCL10 XIAP
